CTD-3137H5.1
Homo sapiens, miEAA, NPInter mature

microRNAs (7):
hsa-miR-450a-1-3p hsa-miR-3184-3p hsa-miR-760 hsa-miR-423-5p hsa-miR-136-3p hsa-miR-330-3p hsa-miR-129-5p
